Organism: Homo sapiens
Source: miEAA, GO Annotations indirect mature

microRNAs (15):
hsa-miR-1-3p, hsa-miR-122-5p, hsa-miR-128-3p, hsa-miR-148a-3p, hsa-miR-148b-3p, hsa-miR-15b-5p, hsa-miR-181a-5p, hsa-miR-214-3p, hsa-miR-298, hsa-miR-30a-5p, hsa-miR-34a-5p, hsa-miR-365a-3p, hsa-miR-504-5p, hsa-miR-7-5p, hsa-miR-766-3p

microRNA set: BAX complex (GO:0097144)
